peripheral nervous system axon ensheathment
Homo sapiens, Harmonizome dataset GO Biological Process Annotations 2015

The process in which a Schwann cell membrane closes around an axon in the peripheral nervous system. This can be a myelinating or a non-myelinating neuron-glial interaction. (Gene Ontology, GO_0032292)

Link: http://amigo.geneontology.org/amigo/term/GO:0032292
Set type: biological process

Genes (13):
- ADAM22 (ADAM metallopeptidase domain 22)
- ARHGEF10 (Rho guanine nucleotide exchange factor 10)
- DAG1 (dystroglycan 1)
- ILK (integrin linked kinase)
- LAMA2 (laminin subunit alpha 2)
- LGI4 (leucine rich repeat LGI family member 4)
- MYOC (myocilin)
- NF1 (neurofibromin 1)
- PARD3 (par-3 family cell polarity regulator)
- POU3F1 (POU class 3 homeobox 1)
- POU3F2 (POU class 3 homeobox 2)
- SIRT2 (sirtuin 2)
- SKI (SKI proto-oncogene)
